# Piebaldism

Organism: Homo sapiens
Source: Harmonizome dataset DISEASES Text-mining Gene-Disease Association Evidence Scores 2025
Set type: disease
Association: gene-disease associations from automated text-mining of biomedical literature
Measurement: association by text-mining

OMIM mapping confirmed by DO. [SN]. (Human Disease Ontology, DOID_3263)

Genes (115):
- MLPH (melanophilin)
- RAB27A (RAB27A, member RAS oncogene family)
- MYO5A (myosin VA)
- LYST (lysosomal trafficking regulator)
- KIT (KIT proto-oncogene, receptor tyrosine kinase)
- KITLG (KIT ligand)
- TYR (tyrosinase)
- EDN3 (endothelin 3)
- TYRP1 (tyrosinase related protein 1)
- CLEC11A (C-type lectin domain containing 11A)
- MITF (melanocyte inducing transcription factor)
- SYTL2 (synaptotagmin like 2)
- DCT (dopachrome tautomerase)
- UNC13D (unc-13 homolog D)
- PAX3 (paired box 3)
- OCA2 (OCA2 melanosomal transmembrane protein)
- SNAI2 (snail family transcriptional repressor 2)
- SOX10 (SRY-box transcription factor 10)
- SLC45A2 (solute carrier family 45 member 2)
- MC1R (melanocortin 1 receptor)
- EDNRB (endothelin receptor type B)
- RAB27B (RAB27B, member RAS oncogene family)
- AP3B1 (adaptor related protein complex 3 subunit beta 1)
- LAMTOR2 (late endosomal/lysosomal adaptor, MAPK and MTOR activator 2)
- SPRED1 (sprouty related EVH1 domain containing 1)
- STX11 (syntaxin 11)
- SYTL4 (synaptotagmin like 4)
- RAB38 (RAB38, member RAS oncogene family)
- SYTL1 (synaptotagmin like 1)
- SLC24A5 (solute carrier family 24 member 5)
- STXBP2 (syntaxin binding protein 2)
- SYTL5 (synaptotagmin like 5)
- BLOC1S6 (biogenesis of lysosomal organelles complex 1 subunit 6)
- SYTL3 (synaptotagmin like 3)
- LRMDA (leucine rich melanocyte differentiation associated)
- NF1 (neurofibromin 1)
- RAB32 (RAB32, member RAS oncogene family)
- GPR143 (G protein-coupled receptor 143)
- ASIP (agouti signaling protein)
- NTRK1 (neurotrophic receptor tyrosine kinase 1)
- MYRIP (myosin VIIA and Rab interacting protein)
- CTXN2 (cortexin 2)
- SLC38A8 (solute carrier family 38 member 8)
- HPS3 (HPS3 biogenesis of lysosomal organelles complex 2 subunit 1)
- STX19 (syntaxin 19)
- MYO5B (myosin VB)
- HPS6 (HPS6 biogenesis of lysosomal organelles complex 2 subunit 3)
- RPH3A (rabphilin 3A)
- SH2D1A (SH2 domain containing 1A)
- MYO5C (myosin VC)
- PMEL (premelanosome protein)
- UNC13B (unc-13 homolog B)
- TK1 (thymidine kinase 1)
- RAB11A (RAB11A, member RAS oncogene family)
- BLOC1S3 (biogenesis of lysosomal organelles complex 1 subunit 3)
- RILPL2 (Rab interacting lysosomal protein like 2)
- FOXD3 (forkhead box D3)
- DTNBP1 (dystrobrevin binding protein 1)
- PRF1 (perforin 1)
- RAB39B (RAB39B, member RAS oncogene family)
- RAB8A (RAB8A, member RAS oncogene family)
- RAB4A (RAB4A, member RAS oncogene family)
- RAB3A (RAB3A, member RAS oncogene family)
- PDGFRA (platelet derived growth factor receptor alpha)
- HPS4 (HPS4 biogenesis of lysosomal organelles complex 3 subunit 2)
- HPS5 (HPS5 biogenesis of lysosomal organelles complex 2 subunit 2)
- RAB6A (RAB6A, member RAS oncogene family)
- FHL2 (four and a half LIM domains 2)
- RAB5A (RAB5A, member RAS oncogene family)
- LAMP1 (lysosome associated membrane protein 1)
- AP3D1 (adaptor related protein complex 3 subunit delta 1)
- GRB2 (growth factor receptor bound protein 2)
- RABIF (RAB interacting factor)
- SNAI3 (snail family transcriptional repressor 3)
- NBEAL2 (neurobeachin like 2)
- NRAS (NRAS proto-oncogene, GTPase)
- ELANE (elastase, neutrophil expressed)
- NAA10 (N-alpha-acetyltransferase 10, NatA catalytic subunit)
- MYEF2 (myelin expression factor 2)
- BORCS8 (BLOC-1 related complex subunit 8)
- EXPH5 (exophilin 5)
- SP2 (Sp2 transcription factor)
- BRAF (B-Raf proto-oncogene, serine/threonine kinase)
- SLC24A4 (solute carrier family 24 member 4)
- PDGFRB (platelet derived growth factor receptor beta)
- RPH3AL (rabphilin 3A like (without C2 domains))
- ARL8B (ARF like GTPase 8B)
- ARHGAP12 (Rho GTPase activating protein 12)
- GFI1 (growth factor independent 1 transcriptional repressor)
- LTK (leukocyte receptor tyrosine kinase)
- ECE1 (endothelin converting enzyme 1)
- SRC (SRC proto-oncogene, non-receptor tyrosine kinase)
- TWF2 (twinfilin actin binding protein 2)
- RABGEF1 (RAB guanine nucleotide exchange factor 1)
- WAS (WASP actin nucleation promoting factor)
- GNA11 (G protein subunit alpha 11)
- RANBP17 (RAN binding protein 17)
- VASP (vasodilator stimulated phosphoprotein)
- LRRC66 (leucine rich repeat containing 66)
- CD63 (CD63 molecule)
- HAX1 (HCLS1 associated protein X-1)
- PTPN11 (protein tyrosine phosphatase non-receptor type 11)
- AKT1 (AKT serine/threonine kinase 1)
- POMC (proopiomelanocortin)
- ATP7A (ATPase copper transporting alpha)
- H2AZ2 (H2A.Z variant histone 2)
- TBC1D20 (TBC1 domain family member 20)
- NAA15 (N-alpha-acetyltransferase 15, NatA auxiliary subunit)
- EFNB1 (ephrin B1)
- RPL38 (ribosomal protein L38)
- RAB21 (RAB21, member RAS oncogene family)
- RAB31 (RAB31, member RAS oncogene family)
- TRIP10 (thyroid hormone receptor interactor 10)
- XIAP (X-linked inhibitor of apoptosis)
- ABL1 (ABL proto-oncogene 1, non-receptor tyrosine kinase)
